Organism: Danio rerio
Source: FishEnrichr library GO Biological Process GeneRIF
Set type: genes linked to the term through PubMed papers that mention both

Genes (9):
wnt11, vangl2, hipk2, ptk7b, gpc4, nherf1a, nkd1, prickle1a, wnt5b

Gene set: regulation of Wnt signaling pathway, planar cell polarity pathway (GO:2000095)
